Organism: Mus musculus
Source: Mouse Genome Informatics, Mammalian Phenotype annotations of single-gene genotypes

Genes whose perturbation gives this phenotype (1):
- Aqp8 (aquaporin 8): Aqp8<tm1Ask>/Aqp8<tm1Ask> PMID:21117174

Phenotype: decreased granulosa cell apoptosis
decrease in the number of granulosa cells undergoing programmed cell death
Identifier: MP:0031016
Synonyms: reduced granulosa cell apoptosis
Parent terms: is a abnormal granulosa cell apoptosis; is a decreased ovary apoptosis
